microRNA set: WP434 TCA Cycle
Species: Mus musculus
Database: miEAA, miRWalk Pathways mature

microRNAs (15):
- mmu-miR-26a-5p
- mmu-miR-758-3p
- mmu-miR-136-5p
- mmu-miR-9-5p
- mmu-miR-122-5p
- mmu-miR-34b-5p
- mmu-miR-425-5p
- mmu-miR-541-5p
- mmu-miR-743a-3p
- mmu-miR-124-3p
- mmu-miR-15a-5p
- mmu-miR-24-3p
- mmu-miR-181a-5p
- mmu-miR-7b-5p
- mmu-miR-23b-3p
